RP11-458F8.1
Homo sapiens, miEAA, NPInter mature

microRNAs (2):
- hsa-miR-330-3p
- hsa-miR-424-5p
